Gene set: protein prenylation (GO:0018342)
Species: Drosophila melanogaster
Database: FlyEnrichr library GO Biological Process GeneRIF Predicted zscore
Set type: genes predicted for the term from their co-expression with genes already linked to it

Genes (9):
Akap200, chic, CycY, drk, Pabp2, Pp1-87B, Src42A, Su(var)205, wls
